regulation of defense response to virus by host
Danio rerio, Gene Ontology annotations

Any host process that modulates the frequency, rate, or extent of the antiviral response of a host cell or organism.

Identifier: GO:0050691
Synonyms: host regulation of antiviral response; regulation by host of antiviral response
Parent terms: is a regulation of defense response to virus
Child terms with annotated genes: positive regulation of defense response to virus by host (4)
Aspect: biological process
Evidence codes: IDA direct assay

Genes annotated directly (1):
- ifnphi1 (interferon phi 1): acts upstream of or within, IDA PMID:12525633

Further genes annotated to more specific terms (4):
sting1, bmp8a, cgasa, mavs
